Term: celiac disease
Species: Homo sapiens
Database: DISEASES (Jensen lab), knowledge channel; confidence from 1 to 5
Description: An autoimmune disease of gastrointestinal tract that is caused by a reaction located in small intestine to gliadin, a prolamin (gluten protein) found in wheat, and similar proteins found in the crops of the tribe Triticeae. The disease is associated with HLA-DQ gene. It has symptom abdominal pain, has symptom constipation, has symptom diarrhea, has symptom nausea and vomiting, and has symptom loss of appetite.
Identifier: DOID:10608
Synonyms: celiac sprue; coeliac disease; Gluten Enteropathies; Gluten Enteropathy; Gluten-Sensitive Enteropathies; gluten-sensitive enteropathy
Parent terms: is a autoimmune disease of gastrointestinal tract; is a Malabsorption Syndromes

Genes annotated directly (2):
- HLA-DQA1 (major histocompatibility complex, class II, DQ alpha 1): confidence 5, MedlinePlus
- HLA-DQB1 (major histocompatibility complex, class II, DQ beta 1): confidence 5, MedlinePlus
